Gene list: TG(24:1(15Z)/o-18:0/24:1(15Z))
Species: Homo sapiens
Database: Harmonizome dataset HMDB Metabolites of Enzymes
Link: http://www.hmdb.ca/metabolites/HMDB52381
Set type: metabolite
Association: protein-metabolite associations by manual literature curation
Measurement: association by literature curation

Genes (34):
APOA1 APOA4 APOA5 APOB APOC3 APOE CD36 CEL CES1 CETP CPT1A CPT1B CPT2 DGAT1 DGAT2 LIPA LIPC LIPE LIPF LIPG LPL MGLL MOGAT1 MOGAT2 MOGAT3
MTTP P4HB PLB1 PNLIP PNLIPRP1 PNLIPRP2 PNPLA3 PNPLA4 SLC27A1
